Disease: Subarachnoid Hemorrhage
Species: Rattus norvegicus
Database: Rat Genome Database disease ontology annotations
Description: Bleeding into the intracranial or spinal SUBARACHNOID SPACE, most resulting from INTRACRANIAL ANEURYSM rupture. It can occur after traumatic injuries (SUBARACHNOID HEMORRHAGE, TRAUMATIC). Clinical features include HEADACHE; NAUSEA; VOMITING, nuchal rigidity, variable neurological deficits and reduced mental status.
Identifier: DOID:9000438
Synonyms: Aneurysmal Subarachnoid Hemorrhage; Aneurysmal Subarachnoid Hemorrhages; Intracranial Subarachnoid Hemorrhage; Intracranial Subarachnoid Hemorrhages; Perinatal Subarachnoid Hemorrhage; Perinatal Subarachnoid Hemorrhages
Parent terms: is a Intracranial Hemorrhages
Child terms with annotated genes: Traumatic Subarachnoid Hemorrhage (1)
Evidence codes: IDA direct assay; IEP expression pattern; IMP mutant phenotype; ISO sequence orthology

Genes annotated directly (77):
- Ern1 (endoplasmic reticulum to nucleus signaling 1): treatment, IEP PMID:30226536; IMP PMID:29169414
- Tacr1 (tachykinin receptor 1): IMP PMID:17542534
- Gsn (gelsolin): disease progression, IEP PMID:25744577 | severity, ISO PMID:23880145
- Hspd1 (heat shock protein family D (Hsp60) member 1): IEP PMID:14753490
- Casp3 (caspase 3): ISO from CTD PMID:24602480
- Abcc8 (ATP binding cassette subfamily C member 8): treatment, IMP PMID:24114458
- Trem1 (triggering receptor expressed on myeloid cells 1): severity, ISO PMID:33727099 | treatment, IEP PMID:30910643
- Aqp4 (aquaporin 4): IEP PMID:33574749 | exacerbates, IMP PMID:33574749
- Tmbim6 (transmembrane BAX inhibitor motif containing 6): IEP PMID:30226536 | treatment, IDA PMID:30226536
- Edn1 (endothelin 1): ISO from CTD PMID:8587695
- Tjp1 (tight junction protein 1): IDA PMID:18854840
- Ptch1 (patched 1): IEP PMID:23933201
- Map3k5 (mitogen-activated protein kinase kinase kinase 5): treatment, IEP PMID:30226536
- Smo (smoothened, frizzled class receptor): treatment, IDA PMID:28149272
- Nfe2l2 (NFE2 like bZIP transcription factor 2): treatment, IEP PMID:22304528
- Pparg (peroxisome proliferator-activated receptor gamma): ISO from CTD PMID:29162556
- Adora1 (adenosine A1 receptor): ISO from CTD PMID:18950269
- Yap1 (Yes1 associated transcriptional regulator): treatment, ISO PMID:28756200
- Gsk3b (glycogen synthase kinase 3 beta): treatment, IDA PMID:27026509
- Kcnj10 (potassium inwardly-rectifying channel, subfamily J, member 10): treatment, IEP PMID:22420318
- Ptgs2 (prostaglandin-endoperoxide synthase 2): ISO PMID:21725746
- Ager (advanced glycosylation end product-specific receptor): IEP PMID:24291745
- Tlr4 (toll-like receptor 4): IEP PMID:19719951
- Htr1b (5-hydroxytryptamine receptor 1B): IEP PMID:17542534
- Stat3 (signal transducer and activator of transcription 3): IEP PMID:24517975
- Ddit3 (DNA-damage inducible transcript 3): treatment, IEP PMID:30226536
- Shh (sonic hedgehog signaling molecule): IEP PMID:23933201
- C3 (complement C3): treatment, IEP PMID:26518242
- Esr1 (estrogen receptor 1): IEP PMID:23465388
- Nlk (nemo like kinase): disease progression, IEP PMID:23325309
- Mmp2 (matrix metallopeptidase 2): IDA PMID:22475348
- Gpx3 (glutathione peroxidase 3): ISO PMID:32326289
- Cyp3a2 (cytochrome P450, family 3, subfamily a, polypeptide 2): ISO PMID:18566305
- Ccl20 (C-C motif chemokine ligand 20): IEP PMID:17977275
- Apoe (apolipoprotein E): ISO from GAD PMID:15118671
- Il1b (interleukin 1 beta): ISO from CTD PMID:27157545
- Ngb (neuroglobin): IEP PMID:24281943
- Ntrk2 (neurotrophic receptor tyrosine kinase 2): IDA PMID:21193742
- Mmp9 (matrix metallopeptidase 9): IEP PMID:17410600; ISO from CTD PMID:27157545
- Hcn1 (hyperpolarization-activated cyclic nucleotide-gated potassium channel 1): IEP PMID:22378889
- Nos3 (nitric oxide synthase 3): IEP PMID:11273938
- Epo (erythropoietin): treatment, ISO PMID:23907045
- Cxcl1 (C-X-C motif chemokine ligand 1): IEP PMID:20731855
- Pkd1l1 (polycystin 1 like 1, transient receptor potential channel interacting): susceptibility, ISO PMID:16741147
- Aif1 (allograft inflammatory factor 1): ISO from CTD PMID:27157545
- Lcn2 (lipocalin 2): ameliorates, ISO PMID:26463936
- Aqp4<em1Hrt>: exacerbates, IMP PMID:33574749
- Nos2 (nitric oxide synthase 2): ISO from CTD PMID:17053178; ISO PMID:21915076
- Hmox1 (heme oxygenase 1): IEP PMID:19686725; IMP PMID:16543643; ISO PMID:14657544
- Becn1 (beclin 1): IEP PMID:22521819
- Tnf (tumor necrosis factor): IEP PMID:19719951; ISO from CTD PMID:27157545
- Pdgfrb (platelet derived growth factor receptor beta): ameliorates, IMP PMID:29480757
- Notch1 (notch receptor 1): ISO from ClinVar PMID:25741868
- Erbb4 (erb-b2 receptor tyrosine kinase 4): treatment, ISO PMID:28756200
- Trpm4 (transient receptor potential cation channel, subfamily M, member 4): IEP PMID:24114458
- Snrnp200 (small nuclear ribonucleoprotein U5 subunit 200): ISO from ClinVar
- Irf9 (interferon regulatory factor 9): ameliorates, IMP PMID:29480757
- Il1rn (interleukin 1 receptor antagonist): ISO PMID:22679224
- Prkn (parkin RBR E3 ubiquitin protein ligase): treatment, IEP PMID:28546552
- Tnc (tenascin C): IEP PMID:19589197
- Cybb (cytochrome b-245 beta chain): IEP PMID:12142572; IEP PMID:16671452
- Ntn1 (netrin 1): ISO from CTD PMID:29162556
- Il6 (interleukin 6): ISO from CTD PMID:27157545
- Icam1 (intercellular adhesion molecule 1): IEP PMID:20731855
- Mmp13 (matrix metallopeptidase 13): IDA PMID:16961140
- Adipoq (adiponectin, C1Q and collagen domain containing): ISO PMID:22230897
- Gli1 (GLI family zinc finger 1): IEP PMID:23933201
- Hif1a (hypoxia inducible factor 1 subunit alpha): IEP PMID:15703702
- Nrg1 (neuregulin 1): treatment, ISO PMID:28756200
- Rela (RELA proto-oncogene, NF-kB subunit): ISO from CTD PMID:27157545
- Pdcd10 (programmed cell death 10): IEP PMID:32302649
- Bnip3 (BCL2 interacting protein 3): treatment, IEP PMID:23850688
- Nqo1 (NAD(P)H quinone dehydrogenase 1): IEP PMID:21259333
- Unc5b (unc-5 netrin receptor B): ISO from CTD PMID:29162556
- Pik3cb (phosphatidylinositol-4,5-bisphosphate 3-kinase, catalytic subunit beta): treatment, ISO PMID:28756200
- Ednrb (endothelin receptor type B): ISO from CTD PMID:8587695
- Map3k7 (mitogen activated protein kinase kinase kinase 7): treatment, IEP PMID:29273596

Shown not to apply (1):
- Mmp1 (matrix metallopeptidase 1): no association, ISO PMID:11546917
